T-cell antigen CD7 (CD7)
Therapeutic Target Database, clinical trial target

Gene: CD7
Synonyms: Tp40; TP41; T-cell surface antigen Leu-9; T-cell leukemia antigen; LEU-9; GP40; CD7 molecule
Function: Not yet known.

Drugs by highest clinical status
Phase 1: CD7.CAR/28zeta CAR T cells (car-t-cell-therapy); Anti-CD7 CAR-T cells (car-t-cell-therapy)
